# VPS54

Organism: Homo sapiens
Source: Harmonizome dataset Pathway Commons Protein-Protein Interactions
Set type: interacting protein
Association: protein-protein associations from low-throughput or high-throughput protein-protein interaction data
Measurement: association by data aggregation

vacuolar protein sorting 54 homolog (S. cerevisiae). This gene encodes for a protein that in yeast forms part of a trimeric vacuolar-protein-sorting complex that is required for retrograde transport of proteins from prevacuoles to the late Golgi compartment. As in yeast, mammalian Vps54 proteins contain a coiled-coil region and dileucine motifs. Alternative splicing results in multiple transcript variants encoding different isoforms [provided by RefSeq, Jul 2008] (NCBI Entrez Gene Database, 51542)

Genes (85):
- SPAG17 (sperm associated antigen 17)
- ACLY (ATP citrate lyase)
- AHCY (adenosylhomocysteinase)
- POLR2A (RNA polymerase II subunit A)
- EEF1A1P5 (eukaryotic translation elongation factor 1 alpha 1 pseudogene 5)
- MCM2 (minichromosome maintenance complex component 2)
- DARS2 (aspartyl-tRNA synthetase 2, mitochondrial)
- TUBA1A (tubulin alpha 1a)
- RPSA (ribosomal protein SA)
- PRDX2 (peroxiredoxin 2)
- MAN1B1 (mannosidase alpha class 1B member 1)
- DNAJA1 (DnaJ heat shock protein family (Hsp40) member A1)
- HNRNPH1 (heterogeneous nuclear ribonucleoprotein H1)
- SERPINA12 (serpin family A member 12)
- HSP90AB1 (heat shock protein 90 alpha family class B member 1)
- STX6 (syntaxin 6)
- FUS (FUS DNA/RNA binding protein)
- CCT4 (chaperonin containing TCP1 subunit 4)
- TUBB6 (tubulin beta 6 class V)
- DNAJB11 (DnaJ heat shock protein family (Hsp40) member B11)
- HSP90B1 (heat shock protein 90 beta family member 1)
- PPP1CA (protein phosphatase 1 catalytic subunit alpha)
- HNRNPUL1 (heterogeneous nuclear ribonucleoprotein U like 1)
- DDX5 (DEAD-box helicase 5)
- SNRPA (small nuclear ribonucleoprotein polypeptide A)
- PSIP1 (PC4 and SRSF1 interacting protein 1)
- TUBB2A (tubulin beta 2A class IIa)
- VPS52 (VPS52 subunit of GARP complex)
- SARNP (SAP domain containing ribonucleoprotein)
- VCP (valosin containing protein)
- MACC1 (MET transcriptional regulator MACC1)
- CCT3 (chaperonin containing TCP1 subunit 3)
- VPS53 (VPS53 subunit of GARP complex)
- PSMD12 (proteasome 26S subunit, non-ATPase 12)
- YWHAE (tyrosine 3-monooxygenase/tryptophan 5-monooxygenase activation protein epsilon)
- TFG (trafficking from ER to golgi regulator)
- TUBB (tubulin beta class I)
- EEF1A1 (eukaryotic translation elongation factor 1 alpha 1)
- DDX3Y (DEAD-box helicase 3 Y-linked)
- PRDX4 (peroxiredoxin 4)
- KIF5B (kinesin family member 5B)
- RUVBL1 (RuvB like AAA ATPase 1)
- OCIAD2 (OCIA domain containing 2)
- POLR2B (RNA polymerase II subunit B)
- SEC31A (SEC31 homolog A, COPII component)
- GTF2I (general transcription factor IIi)
- PCMT1 (protein-L-isoaspartate (D-aspartate) O-methyltransferase)
- PRDX1 (peroxiredoxin 1)
- PSPC1 (paraspeckle component 1)
- VPS51 (VPS51 subunit of GARP complex)
- TCP1 (t-complex 1)
- TUBA1C (tubulin alpha 1c)
- COPB1 (coat protein complex I subunit beta 1)
- HBD (hemoglobin subunit delta)
- DDX3X (DEAD-box helicase 3 X-linked)
- TSLIG3B (tRNA splicing ligase complex subunit 3B)
- TUBB4B (tubulin beta 4B class IVb)
- CYB5R4 (cytochrome b5 reductase 4)
- EEF1A2 (eukaryotic translation elongation factor 1 alpha 2)
- HSPD1 (heat shock protein family D (Hsp60) member 1)
- DNAJA2 (DnaJ heat shock protein family (Hsp40) member A2)
- HSPA4 (heat shock protein family A (Hsp70) member 4)
- AIFM1 (apoptosis inducing factor mitochondria associated 1)
- TIMM50 (translocase of inner mitochondrial membrane 50)
- SEC24C (SEC24 homolog C, COPII component)
- C10orf90 (chromosome 10 open reading frame 90)
- FASN (fatty acid synthase)
- HSP90AA1 (heat shock protein 90 alpha family class A member 1)
- HNRNPF (heterogeneous nuclear ribonucleoprotein F)
- USP9X (ubiquitin specific peptidase 9 X-linked)
- CLPX (caseinolytic mitochondrial matrix peptidase chaperone subunit X)
- HAX1 (HCLS1 associated protein X-1)
- MATR3 (matrin 3)
- DDX39B (DExD-box helicase 39B)
- DDX4 (DEAD-box helicase 4)
- DDX17 (DEAD-box helicase 17)
- TRIM28 (tripartite motif containing 28)
- SFPQ (splicing factor proline and glutamine rich)
- DNAJA3 (DnaJ heat shock protein family (Hsp40) member A3)
- SPATA7 (spermatogenesis associated 7)
- RUVBL2 (RuvB like AAA ATPase 2)
- MYH9 (myosin heavy chain 9)
- ROCK2 (Rho associated coiled-coil containing protein kinase 2)
- HNRNPH2 (heterogeneous nuclear ribonucleoprotein H2)
- CCT5 (chaperonin containing TCP1 subunit 5)

Link: http://www.ncbi.nlm.nih.gov/gene/51542
